GO term: RNAi effector complex
Species: Canis lupus familiaris
Database: Gene Ontology annotations
Description: Any protein complex that mediates the effects of small interfering RNAs on gene expression. Most known examples contain one or more members of the Argonaute family of proteins.
Identifier: GO:0031332
Parent terms: is a ribonucleoprotein complex
Child terms with annotated genes: RISC complex (261)
Aspect: cellular component
Evidence codes: IEA electronic annotation

Genes annotated directly (1):
- SND1 (staphylococcal nuclease and tudor domain containing 1): part of, IEA

Further genes annotated to more specific terms (261):
MIR502, MIR631, MIR21, MIR93, MIR504, MIR30C-2, RAN, MIR141, MIR488, MIR127, MIR129-2, MIR200C, MIR17, MIR342, H19, MIR15A, MIR140, MIR744, MIR99A-2, MIR143, MIR505, MIR23A, MIR455, MIR367, MIR26A-2,
MIR153, MIR27A, MIR425, MIR190B, MIRLET7F2, MIR212, MIR152, MIR361, MIR1296, MIR124-3, MIR338, MIR30D, MIRLET7D, MIR7-1, MIR1185, MIR489, MIR186, MIR139, MIR1912, MIR499, MIR24-2, MIR320, MIR20B, MIR370, MIR181A-1,
MIR19B-1, MIR1249, PRKRA, MIR423A, MIR92A-2, MIR500, MIR221, MIR18A, MIR194, DICER1, MIR494, MIR125A, MIR128-2, MIR144, MIR326, MIR653, MIR365-2, MIR409, MIR542, LIMD1, MIRLET7B, MIR219-2, MIR99A-1, MIR30A, MIR187,
MIR29B-1, MIR1-2, MIR302A, MIR196A-1, MIR22, MIR134, MIR155, MIR16-2, MIR138A, MIR216A, MIR135B, MIR32, MIR105B, TARBP2, MIR9-1, MIR199-1, MIR764, MIR196B, MIR99B, MIR181A-2, MIR302D, MIR350, MIR218-1, MIR383, LOC119881440,
MIR205, MIR18B, MIR433, MIR206, MIR411, A0A8I3MZW6, MIR16-1, MIR138B, MIR130A, MIR10B, MIR632, MIR150, MIR184, MIR105A, MIR204, MIR92A-1, LOC102153904, MIRLET7A-2, AGO1, MIR211, MIR197, MIR1306, MIR20A, MIR30C-1, MIR148B,
MIR124-2, MIR874, MIR215, MIRLET7E, MIR330, MIR133B, MIR101-1, MIR1251, MIR487B, MIR1-1, MIR214, MIR9-2, MIR23B, MIR376A-2, MIR29B-2, MIR122, MIR346, MIR181C, MIR539, MIR98, MIRLET7C, MIR302B, MIR382, MIR377, MIR7-3,
MIR450A, MIR19A, MIR126, MIR106A, MIR136, MIR592, MIR15B, MIR33A, MIR26B, MIR381, MIR19B-2, MIR335, MIR191, MIR10A, MIR142, MIR219-1, MIR133A, MIR203, MIR135A-1, MIR490, MIR365-1, MIR200A, DHX9, MIR582, MIR202,
MIR329B, MIR146B, MIR3958, MIR29A, MIR676, MIR491, MIR615, MIR25, MIR1307, MIR339-1, MIR192, MIR487A, MIR135A-2, MIR497, MIR107, MIR224, MIR148A, MIR26A-1, MIR328, MIR125B-2, MIR181B-2, MIR133C, MIR33B, MIR223, MIRLET7F,
MIR27B, MIR454, MIR302C, MIR299, MIR876, MIR424, MIR137, MIR375, MIR218-2, MIR200B, MIR190A, MIR124-1, MIR9-3, MIR103-2, MIR300, MIR450B, MIR101-2, MIR132, MIR628, MIR551A, MIR665, MIR125B-1, MIR761, TNRC6A, MIR551B,
MIR543, MIR323, MIR96, MIR496, MIR199-2, MIRLET7A-1, MIR103-1, MIR410, MIR199-3, MIR217, MIR671, MIR183, MIR129-1, MIRLET7G, MIR145, AGO3, AGO2, MIR195, MIR30B, MIR324, MIR196A-2, MIR503, MIR147, MIR331, MIR24-1,
MIR485, MIR544, MIR210, MIR345, MIR222, MIR448, MIR452, MIR149, MIR29C-1, MIR128-1, MIR30E
